# positive regulation of purine nucleotide metabolic process

Organism: Homo sapiens
Source: Harmonizome dataset GO Biological Process Annotations
Set type: biological process
Association: gene-biological process associations from curated gene annotations
Measurement: association by literature curation

Any process that activates or increases the frequency, rate or extent of purine nucleotide metabolic process. (Gene Ontology, GO_1900544)

Genes (113):
- ABCA1 (ATP binding cassette subfamily A member 1)
- ACR (acrosin)
- ADCY7 (adenylate cyclase 7)
- ADCYAP1 (adenylate cyclase activating polypeptide 1)
- ADCYAP1R1 (ADCYAP receptor type I)
- ADM (adrenomedullin)
- ADORA2A (adenosine A2a receptor)
- ADORA2B (adenosine A2b receptor)
- ADORA3 (adenosine A3 receptor)
- ADRB1 (adrenoceptor beta 1)
- ADRB2 (adrenoceptor beta 2)
- ADRB3 (adrenoceptor beta 3)
- AKAP12 (A-kinase anchoring protein 12)
- AKAP5 (A-kinase anchoring protein 5)
- APOE (apolipoprotein E)
- AVP (arginine vasopressin)
- AVPR2 (arginine vasopressin receptor 2)
- CALCA (calcitonin related polypeptide alpha)
- CALCR (calcitonin receptor)
- CALCRL (calcitonin receptor like receptor)
- CAP1 (cyclase associated actin cytoskeleton regulatory protein 1)
- CAP2 (cyclase associated actin cytoskeleton regulatory protein 2)
- CHRM1 (cholinergic receptor muscarinic 1)
- CHRM2 (cholinergic receptor muscarinic 2)
- CHRM3 (cholinergic receptor muscarinic 3)
- CHRM4 (cholinergic receptor muscarinic 4)
- CHRM5 (cholinergic receptor muscarinic 5)
- CRH (corticotropin releasing hormone)
- CRHR1 (corticotropin releasing hormone receptor 1)
- CXCL10 (C-X-C motif chemokine ligand 10)
- CXCL11 (C-X-C motif chemokine ligand 11)
- CXCL9 (C-X-C motif chemokine ligand 9)
- DRD1 (dopamine receptor D1)
- DRD3 (dopamine receptor D3)
- DRD4 (dopamine receptor D4)
- DRD5 (dopamine receptor D5)
- EDNRA (endothelin receptor type A)
- FSHR (follicle stimulating hormone receptor)
- FZD2 (frizzled class receptor 2)
- GCG (glucagon)
- GHRH (growth hormone releasing hormone)
- GHRHR (growth hormone releasing hormone receptor)
- GIPR (gastric inhibitory polypeptide receptor)
- GLP1R (glucagon like peptide 1 receptor)
- GNAL (G protein subunit alpha L)
- GPER1 (G protein-coupled estrogen receptor 1)
- GPR161 (G protein-coupled receptor 161)
- GPR21 (G protein-coupled receptor 21)
- GPR3 (G protein-coupled receptor 3)
- GPR52 (G protein-coupled receptor 52)
- GPR65 (G protein-coupled receptor 65)
- GSK3A (glycogen synthase kinase 3 alpha)
- GUCA1A (guanylate cyclase activator 1A)
- GUCA1B (guanylate cyclase activator 1B)
- GUCA1C (guanylate cyclase activator 1C)
- GUCA2A (guanylate cyclase activator 2A)
- GUCA2B (guanylate cyclase activator 2B)
- GUCY1A1 (guanylate cyclase 1 soluble subunit alpha 1)
- GUCY1A2 (guanylate cyclase 1 soluble subunit alpha 2)
- HRH1 (histamine receptor H1)
- HRH2 (histamine receptor H2)
- HRH3 (histamine receptor H3)
- HRH4 (histamine receptor H4)
- HTR4 (5-hydroxytryptamine receptor 4)
- INSL3 (insulin like 3)
- LHCGR (luteinizing hormone/choriogonadotropin receptor)
- MC1R (melanocortin 1 receptor)
- MC2R (melanocortin 2 receptor)
- MC3R (melanocortin 3 receptor)
- MC4R (melanocortin 4 receptor)
- MC5R (melanocortin 5 receptor)
- MRAP (melanocortin 2 receptor accessory protein)
- MRAP2 (melanocortin 2 receptor accessory protein 2)
- MTNR1A (melatonin receptor 1A)
- NF1 (neurofibromin 1)
- NOS1 (nitric oxide synthase 1)
- NOS2 (nitric oxide synthase 2)
- NOS3 (nitric oxide synthase 3)
- NPPC (natriuretic peptide C)
- NPR1 (natriuretic peptide receptor 1)
- NTRK1 (neurotrophic receptor tyrosine kinase 1)
- NTRK2 (neurotrophic receptor tyrosine kinase 2)
- OSTN (osteocrin)
- P2RY11 (purinergic receptor P2Y11)
- PARK7 (Parkinsonism associated deglycase)
- PF4 (platelet factor 4)
- PID1 (phosphotyrosine interaction domain containing 1)
- PINK1 (PTEN induced kinase 1)
- PPARGC1A (PPARG coactivator 1 alpha)
- PRKCA (protein kinase C alpha)
- PTGIR (prostaglandin I2 receptor)
- PTH (parathyroid hormone)
- PTHLH (parathyroid hormone like hormone)
- RACK1 (receptor for activated C kinase 1)
- RAF1 (Raf-1 proto-oncogene, serine/threonine kinase)
- RAMP1 (receptor activity modifying protein 1)
- RAMP2 (receptor activity modifying protein 2)
- RAPGEF3 (Rap guanine nucleotide exchange factor 3)
- RCVRN (recoverin)
- RLN2 (relaxin 2)
- RUNDC3A (RUN domain containing 3A)
- RXFP2 (relaxin family peptide receptor 2)
- TAAR1 (trace amine associated receptor 1)
- TAAR2 (trace amine associated receptor 2)
- TAAR5 (trace amine associated receptor 5)
- TAAR6 (trace amine associated receptor 6)
- TAAR8 (trace amine associated receptor 8)
- TIMP2 (TIMP metallopeptidase inhibitor 2)
- TSHR (thyroid stimulating hormone receptor)
- UCN (urocortin)
- VIP (vasoactive intestinal peptide)
- VIPR2 (vasoactive intestinal peptide receptor 2)
- WNT5A (Wnt family member 5A)

Link: http://amigo.geneontology.org/amigo/term/GO:1900544
